Set: organelle fusion (GO:0048284)
Species: Caenorhabditis elegans
Database: WormEnrichr library GO Biological Process 2018
Set type: genes annotated to a Gene Ontology biological process

Genes (9):
bec-1, eat-3, fzo-1, rab-7, sorf-1, sorf-2, spg-7, vps-18, ymel-1
